# PMC4587865-13148 2015 138 MOESM3 ESM.xlsx-MCF7 UP Final List-Gene Symbol

Organism: Homo sapiens
Source: Enrichr library Rummagene signatures
Set type: gene sets mined from supplementary tables of open-access papers
Resource: https://rummagene.com/

Labelled up (732):
AAK1, ABCA1, ABCA13, ABCC1, ABCC2, ABCC3, ABHD14A, ABHD4, ABLIM3, ACADVL, ACTA2, ACTN1, ACTN4, ACTR3, ACVR1, ACYP2, ADAM9, ADSS1, AFAP1L1, AGPS, AHNAK2, AHR, AJUBA, AKAP12, AKAP13,
AKIRIN1, AKR1B1, AKR1C1, AKR1C2, AKR1C3, AKR1C4, ALAS1, ALDH1L2, ALDH3B1, ALOX15B, AMPD3, ANKMY2, ANKRD29, ANXA1, ANXA2, ANXA2P2, APH1B, APOL6, ARHGAP22, ARHGAP23, ARHGAP24, ARHGAP29, ARID5B, ARL4C, ARL6IP5,
ARMCX4, ARSJ, ASAP1, ASB9, ASCC1, ASCC3, ATL1, ATOH8, ATOSB, ATP10D, ATP2B4, AXIN2, B2M, B3GNT5, BACH2, BAIAP2, BEND6, BGN, BIN1, BLCAP, BMAL1, BMP1, BMP2, BNC1, BRI3,
BSCL2, C1GALT1, C1S, C2CD2, CA13, CAB39, CACNA2D3, CALD1, CAMK2D, CAP1, CAPG, CAPN2, CARS1, CASP1, CASP4, CASP5, CASP9, CAST, CAV1, CAV2, CAVIN1, CAVIN2, CAVIN3, CCDC169-SOHLH2, CCDC69,
CCDC82, CCDC9B, CCN5, CCND3, CCNYL1, CCNYL2, CCNYL3, CD109, CD14, CD44, CD46, CDA, CDC14B, CDC14C, CDC42EP3, CDC50A, CDH18, CDK6, CEBPB, CEL, CEP85L, CFAP300, CHI3L1, CHMP5, CHPF2,
CHST3, CHSY3, CLCN4, CLCNKA, CLCNKB, CLIP4, CMTM3, CNKSR3, CNN2, CNN3, CNR1, COL12A1, COL16A1, COL28A1, COL4A2, COL4A5, COL4A6, COL7A1, CORO1C, CORO2A, CPE, CPEB2, CPEB4, CPS1, CPVL,
CRAT, CREB3L2, CREBRF, CRIM1, CRISPLD2, CRYAB, CTSA, CTSB, CTSH, CTSL, CTSV, CYB5R1, CYBRD1, CYLD, CYTH3, DAB2, DAP, DCBLD1, DCBLD2, DDA1, DDX60, DENND5B, DGKA, DGKD, DGLUCY,
DHRS3, DIAPH2, DIO2, DKK1, DLGAP4, DLX2, DNAAF11, DNAI4, DNAJB4, DNAJB6, DNAJC3, DOCK11, DSE, DST, DTX4, DUSP1, DUSP10, EGFR, EID3, ELAC1, ELL2, ELOVL3, EMILIN2, EML2, EMP1,
EMP3, ENDOD1, ENDOG, ENG, ENPP2, EOGT, EPAS1, EPB41L2, EPHB6, EPHX1, ERO1A, ERP44, ERRFI1, ETS1, ETS2, EVA1C, EXT1, EYA2, EYA4, F2R, F8, FADS3, FAM135A, FAM171A1, FAT4,
FAXDC2, FBLIM1, FBLN1, FBN1, FBXO32, FDX1, FERMT1, FERMT2, FIGN, FLRT3, FLVCR2, FNDC3B, FNIP2, FRMD3, FRMD4B, FRMD6, FRY, FSCN1, FSTL1, FTL, FZD7, FZD8, GABARAPL1, GABARAPL3, GAREM1,
GASK1B, GATA6, GBE1, GBP1, GBP2, GBP3, GDPD1, GJC1, GLIPR1, GLIPR2, GLRX, GLS, GM2A, GNAI1, GNE, GPATCH2, GPNMB, GPX1, GRAMD2A, GRB10, GRN, GSDME, GSN, GSTP1, HACD4,
HECTD3, HECW2, HEG1, HERC4, HIGD1A, HIVEP2, HMOX1, HOMER3, HOXA1, HOXA10, HOXA9, HOXD10, HPSE, HS3ST3B1, HSD17B11, HSPA2, ID1, ID3, IDH1, IFFO2, IFI27, IFI27L1, IFI27L2, IFI35, IFI44,
IFI44L, IFNGR1, IFNGR2, IGF2BP2, IGF2R, IGFBP6, IGFBP7, IKBKE, IKZF2, IL18, IL1R1, IL1R2, IL6R, INPP1, ITGA3, ITGA5, ITGB1, ITGB8, ITM2C, JAG1, JPH2, KAT2B, KCNMA1, KCNN4, KCNQ5,
KCTD12, KCTD14, KDM7A, KIAA1671, KLF13, KLF3, KLF6, KLF7, KLHL2, KLHL24, KLHL35, KRT7, KRT81, KRTAP1-1, KRTAP1-3, KRTAP1-4, KRTAP1-5, LACTB, LAMB1, LAMC1, LAMC2, LARP6, LCAT, LDHB, LGALS3,
LGALS3BP, LGALS8, LHFPL6, LIG4, LIMCH1, LIMK2, LMNA, LOX, LOXL1, LPAR1, LPCAT2, LPCAT3, LPIN2, LPP, LRP12, LUZP1, LYN, LYPD1, LYST, MAF, MAFG, MAMDC2, MAOA, MAP1B, MAP1LC3A,
MAP2, MAP3K14, MAP3K8, MAP4K4, MAP7D1, MAPRE2, MBNL2, MBOAT2, MCAM, ME2, MEF2A, MEIS2, MFGE8, MFSD6, MGARP, MIB2, MICAL1, MICALL1, MICOS10-NBL1, MID1, MIMS2, MITF, MKLN1, MKNK1, MLLT11,
MME, MOB3C, MOSPD1, MR1, MRC2, MSLN, MSRB3, MT1X, MT2A, MTCL1, MTSS1, MVP, MXRA7, MYH9, MYL9, MYLK, MYO10, MYO1E, MYOF, MYPN, NACAD, NADK, NAP1L5, NAPRT, NAV2,
NAV3, NBL1, NCOA7, NDEL1, NDRG3, NEBL, NEDD9, NEK9, NEXN, NFE2L1, NFE2L2, NIPAL2, NLRC5, NLRP2, NLRP7, NPR1, NR2F1, NSG1, NT5C2, NT5E, NTN4, NXPE3, OLFML2A, OLFML3, OPN3,
OPTN, OSBPL1A, P3H2, P4HA2, PABIR3, PAK1, PALM2AKAP2, PAM, PARM1, PARP14, PARVA, PCBP4, PCDH7, PCMTD1, PCYT1A, PDE2A, PDE4DIP, PDK4, PDLIM1, PDLIM4, PDLIM5, PDLIM7, PDZD2, PDZK1IP1, PELI1,
PERP, PHF20L1, PHLDA3, PHLDB2, PINK1, PKP1, PLAAT1, PLAC8, PLAU, PLCE1, PLD1, PLD3, PLEC, PLEKHA7, PLEKHM3, PLPP1, PLPP3, PLS3, PLSCR1, PLSCR3, PLXNA2, PNPLA3, POGLUT3, PPARG, PPL,
PPM1M, PPP1R15A, PPP2R1B, PRAF2, PRDM1, PRKAA1, PRKAG2, PRKCA, PRL, PRNP, PROCR, PSAP, PSMB8, PSMB9, PSME4, PTGER2, PTGES, PTGR1, PTPN12, PTPRB, PTRH1, PXDC1, PYGL, QPCT, RAB11FIP5,
RAB32, RAB9A, RAC2, RANGRF, RARRES1, RASSF4, RBMS1, RDX, RFLNB, RGL1, RGS11, RILP, RIOK3, RIPOR2, RNF145, RNF207, RNF213, RPS27L, RPS6KA6, RRAS, RTP4, RUNX2, S100A2, S100A6, SACK1A,
SAMD4A, SAMD5, SANBR, SCCPDH, SCPEP1, SDC2, SDC4, SDHAF3, SECTM1, SELENOP, SERINC3, SERPINE1, SESN1, SESN2, SGMS2, SGPP2, SH2B3, SH3BGRL3, SHC1, SHFL, SIGMAR1, SIK3, SIPA1L2, SLC12A4, SLC16A2,
SLC16A3, SLC16A7, SLC17A5, SLC1A1, SLC22A15, SLC37A3, SLC39A10, SLC7A11, SLCO2A1, SLFN5, SLIT3, SNAI2, SNCA, SNN, SNTB2, SNX21, SOD2, SOHLH2, SOS2, SOWAHC, SOX9, SP100, SP110, SPAG16, SPAG4,
SPAG9, SPATA6L, SPATS2L, SPOCK1, SPTAN1, SQSTM1, SRPX, SSH2, ST3GAL1, ST6GALNAC2, ST6GALNAC4, STAT2, STOM, STON2, STRIP2, STX11, STX12, STX3, SVEP1, SWAP70, SYBU, SYNC, SYNM, SYNPO, TAGLN,
TANC1, TAP2, TAX1BP1, TBC1D1, TBC1D2, TBC1D8, TBC1D8B, TCEAL8, TCEAL9, TCN2, TECPR1, TFCP2, TGFB1I1, TGFBI, TGFBR3, THBD, THRB, THRSP, TIAM2, TIMP2, TIMP3, TLR3, TMBIM1, TMEM59, TMTC1,
TNFAIP2, TNFRSF10A, TNFRSF10B, TNFRSF10C, TNFRSF10D, TNFRSF21, TNFSF10, TNIK, TNS3, TOM1, TOR4A, TP53INP2, TPM1, TPM2, TPRG1, TPST1, TPST2, TRAM1, TRIB1, TRIM16, TRIM16L, TRIM2, TRIM29, TRIM38, TRIM6,
TRIO, TRIOBP, TRIP10, TRNP1, TSPAN3, TTC7A, TUBA4A, TUBB6, TUT4, TUT7, TXNRD1, UBASH3B, UBE2H, UCN, VANGL2, VAT1, VCL, VGLL3, VIM, VLDLR, VPS35L, VSIR, WDR1, WDR26, WDR45,
WIPI1, WLS, WSB1, XRN1, YAP1, YOD1, YPEL5, ZBTB18, ZBTB38, ZBTB43, ZC3HAV1L, ZCCHC24, ZEB1, ZFAND5, ZFHX4, ZMAT3, ZMYND8, ZNF426, ZNF486, ZNF506, ZNF513, ZNF532, ZNF557, ZNF558, ZNF655,
ZNF679, ZNF722, ZNF735, ZNF827, ZNF880, ZNFX1, ZYX

Study: PMC4587865
